COA4 (Homo sapiens): relations recorded in curated interaction databases

COA4 interacts with ACADVL (BioGRID) [PMID 31536960]; AK2 (BioGRID) [PMID 31536960]; AK3 (BioGRID) [PMID 31536960]; ATG4B (BioGRID) [PMID 35271311]; CDC42 (BioGRID) [PMID 31536960]; COX11 (BioGRID) [PMID 33961781]; COX17 (BioGRID) [PMID 31536960]; CYB5R3 (BioGRID) [PMID 31536960]; DGUOK (BioGRID) [PMID 31536960]; FAHD1 (BioGRID) [PMID 31536960]; GIMAP8 (BioGRID) [PMID 31536960]; HCCS (BioGRID) [PMID 31536960]; HNF4A (BIND) [PMID 14988562]; LYPLA1 (BioGRID) [PMID 31536960]; MSRB2 (BioGRID) [PMID 31536960]; NDUFAF3 (BioGRID) [PMID 31536960]; ONECUT1 (BIND) [PMID 14988562]; PEBP1 (BioGRID) [PMID 31536960]; PTRHD1 (BioGRID) [PMID 31536960]; RAB7A (BioGRID) [PMID 31536960]; SH3BGRL (BioGRID) [PMID 31536960]; SUMF2 (BioGRID) [PMID 31536960]; TRIAP1 (BioGRID) [PMID 31536960]; TXN2 (BioGRID) [PMID 31536960]; TXNDC12 (BioGRID) [PMID 31536960].
COA4 interacts with ZRANB1 (BioGRID) [PMID 35944360].